Compound: PD226054
Species: Homo sapiens
Database: Probes & Drugs

Targets (14):
- NPC1 (NPC intracellular cholesterol transporter 1): biochemical pActivity 6.1
- CYP1A2 (cytochrome P450 family 1 subfamily A member 2): biochemical pActivity 4.6
- MAPT (microtubule associated protein tau): biochemical pActivity 4.82
- PTPN11 (protein tyrosine phosphatase non-receptor type 11): biochemical pActivity 5.35
- HPGD (15-hydroxyprostaglandin dehydrogenase): biochemical pActivity 4.55
- ALDH1A1 (aldehyde dehydrogenase 1 family member A1): biochemical pActivity 4.75
- NFKB1 (nuclear factor kappa B subunit 1): biochemical pActivity 5.84
- SMN1 (survival of motor neuron 1, telomeric): biochemical pActivity 5.0
- RELA (RELA proto-oncogene, NF-kB subunit): biochemical pActivity 5.84
- NFKB2 (nuclear factor kappa B subunit 2): biochemical pActivity 5.84
- KDM4E (lysine demethylase 4E): biochemical pActivity 4.55
- CYP2C19 (cytochrome P450 family 2 subfamily C member 19): biochemical pActivity 4.6
- RAB9A (RAB9A, member RAS oncogene family): biochemical pActivity 6.1
- CYP2C9 (cytochrome P450 family 2 subfamily C member 9): biochemical pActivity 5.0
